Organism: Homo sapiens
Source: Harmonizome dataset GO Biological Process Annotations 2015
Set type: biological process

Genes (1126):
SH3BP1, ITPR2, GBF1, GNAT1, TNNC1, TNNT2, RAB3IP, APOC2, HYOU1, FGFR1, MEFV, EPHA7, HRG, RGS18, SOS1, COL4A3, PPARGC1B, PLIN5, CASP2, CD2BP2, ZFYVE1, RAPGEF4, RIN3, LPAR1, PREX2,
PDPK1, GNAO1, SERPINB10, TNFSF14, ERBB2, IFI27, RAB3A, ARHGEF25, RASAL1, ERRFI1, SYVN1, SNX18, LLGL1, TNFAIP8, ARHGEF1, FAM13A, BCAP31, ABHD5, PPARG, AXIN1, DENND5A, TMEM132D, SENP1, CCN1, ITSN2,
SERPINB11, CSTB, NIFK, GCHFR, TBC1D15, ARHGAP31, CASP3, RCC2, GPIHBP1, ELL, ZBTB17, RINL, NCKAP1L, ARFGEF1, ELFN2, TFPI, KLHDC3, BIRC5, BIRC7, TBC1D10A, TAGAP, UACA, RGS20, PPP1R12A, TFAP4,
PRELID1, FN1, FIS1, TIMP3, CCL2, FAM13B, HTR2B, ADRA1A, WIPI1, PEBP1, TBC1D25, PTPA, PICALM, NGFR, ARHGEF28, DOCK5, F11R, RAPGEFL1, S1PR4, CDH1, CST6, LCN1, DDIT3, CHN2, UHRF1,
CCDC8, RALGPS2, KNL1, ARHGEF3, SPINK14, ESR1, ARHGAP30, DENND6A, HMGB2, EGFR, RANBP10, ACADVL, EGLN1, RALGDS, RECK, ATF3, CSTA, GRTP1, SPOCD1, LEF1, CSRNP2, ARHGAP1, RALBP1, GDI2, SORL1,
CDC42EP2, FARP2, LRP1, GIT1, SRC, SELE, XDH, PI15, SPINT4, AKAP13, RASGEF1A, TNFSF10, RGS19, MAPK12, MAGI2, IQSEC3, NOS3, VAV3, TIMP4, DENND3, PCIF1, TIAM1, SERPINB8, ADD1, TPD52L1,
RANBP1, DENND6B, CUL7, REST, MSH6, NMUR2, FURIN, DHCR24, WFDC12, ZCCHC9, VRK3, SERPINE2, PLEK, ARHGAP11A, DOCK11, AGTR1, RGS13, WNT11, MDM2, RABGEF1, EIF2B1, SERPINB12, CSTL1, FETUB, RGS12,
PRKCA, SPINK13, EIF2B3, PSMF1, RAF1, TRAPPC4, ADCY1, SIPA1, SPINK1, NLE1, ARHGAP45, WDR81, NTRK2, TIPRL, F3, RP2, TLR9, SLPI, PLEKHG1, SPINK8, RAPGEF5, OBSCN, GRXCR1, APCS, PDE1B,
ADRB1, SERPINA9, ARHGAP23, LAMTOR1, LAMTOR2, DAPK1, ARHGAP4, RABEP2, GDI1, SERPINH1, TRIO, HERC1, TLN1, PLCB1, DIS3, RPS6KA3, KDM5A, IFI16, RPGR, BIRC3, OPRPN, PSD2, SPINT3, SBF2, TBC1D9,
NEK5, DENND4B, PPP4R4, CRADD, PRKACB, WNT3A, SSBP1, NPRL2, TP63, WFDC10B, HIP1, STMN3, PRDX3, NDUFA13, CR1, DEPDC1, AGAP5, SERPINB4, DENND2C, PPIF, ARHGEF33, CARD16, RASGRF2, AHSG, ANOS1,
AGT, CIDEB, SOX2, PDE1A, TBC1D9B, SFRP2, FZD10, PKMYT1, HPN, FKBP1B, APAF1, TBC1D19, ASAP1, RIC1, SERPINF1, RANGRF, TBC1D2, FABP1, RIN2, HTR2A, AGAP11, TNF, KDELR3, FBLN1, CCK,
ELMOD1, ELMOD2, PCNA, PI3, BICD1, PPP1R42, ATP5IF1, LAMTOR4, NF1, HDGF, COL6A3, PCOLCE, IGBP1, SFN, DENND1B, BIRC6, RASAL3, BCL10, TRIAP1, RSU1, ABCA7, PCOLCE2, BCL2L10, GZMA, SGSM2,
PPP6R3, ALOX12, TRADD, SERPINF2, MYL4, RIC8A, DIABLO, ADCY4, FGD2, MYO1D, PLA2G5, ADAP2, DPEP1, ARRB2, MYL3, BST2, EDNRA, ARHGAP10, TBC1D30, APOC1, RYR2, TBC1D22B, TBC1D24, WNT9A, LIMS1,
ARFGAP3, CAST, LAMTOR3, SHC1, AVP, MTCL1, RGS9, ITPR1, GOSR2, PTPN1, SPINK9, GPI, ARHGAP36, BOK, PLEKHG5, SPRED1, PCSK1N, DENND4C, PRKAR2B, ARHGEF37, PTTG1, ARHGEF17, PSMD14, A2M, CYTH1,
RPS27L, FASLG, PIN1, CREB1, ACAP3, MBTPS1, VEGFA, UCHL5, SRGAP3, WFS1, PCP2, SGSM3, LMNA, DENND5B, SPOCK3, C5, RGS5, CYTH2, EIF2B2, PROM2, BAD, APOA2, KNG1, ADCY7, SERPINI2,
DNAJC1, STARD13, EFNA5, CAMK2D, NLRC4, HGF, SMAD3, GPR55, VAPB, PSD3, DENND1C, IQGAP1, NDEL1, SPINK7, ANG, TIMP2, ARHGAP5, GIT2, MGMT, GNA15, GABARAPL2, USP6NL, EXTL3, CRIM1, ITIH4,
IL24, ARAP1, ARL2, TOR1AIP1, CARD8, PAPLN, COA8, PDCD5, PSD4, DNAJB1, RGN, RAB3GAP1, LOC101060321, RABIF, MT3, CHP1, CYFIP2, HMGB1, NET1, CPAMD8, FGD1, AMBP, ARHGAP17, PRKCZ, MYH6,
KNDC1, PFN1, PLA2R1, PDE1C, SH3BGRL3, PKP4, ARHGEF40, P2RY12, DELE1, ASNS, BCAR3, ARHGAP6, DNMBP, MEN1, IFIT1, ARHGEF9, CD300A, C5AR1, CASP1, PLEKHG4, NUAK1, SERPINE3, AGAP9, RASA3, ARHGAP24,
DOCK2, SIPA1L3, PLCE1, RAB3GAP2, ARHGAP33, ARHGEF11, ARHGAP22, PREB, ARHGEF18, RGP1, PLN, GMIP, ADCYAP1, CST5, ITIH1, MICAL1, SOD1, SPP2, RIC8B, NODAL, GM2A, GPC3, CST9, SERGEF, TBC1D10B,
MBTPS2, SERP1, TP53, CHML, WFDC13, PLEKHG3, MCF2L, TNNI3, ADCYAP1R1, THBS1, IFI6, RGS3, SSPOP, URI1, PNLIP, DLG3, ANP32B, USP17L2, EPS8L1, ARHGAP9, WFDC10A, ADRM1, EPHA1, CYTH3, VIL1,
DAB2IP, WFDC1, MYO9B, AHSA2P, ARHGAP25, SPINT2, SNX9, ARHGAP27, WNK1, SOX7, ITIH5, NPM1, SERPINA5, SPOCK1, MYC, KLF4, CTDSP2, EZH2, SERPINE1, NOL3, APLP2, CRB2, PRKD2, NOD1, SPINK6,
PTGIR, PRKG1, RAP1GAP2, PRKACG, SERPINA1, PPP1R17, RABEP1, PAK2, AGAP3, CCL19, RAPGEF2, BCAS3, WRN, AGAP7P, ITSN1, PLEKHG4B, ADCY3, ALDOB, SFI1, GDPGP1, CLPX, GPATCH2, CRK, NKX3-1, PFN2,
WFDC2, PRKAR1A, RGS4, CYTH4, UBN1, TBC1D17, GSN, ARHGEF15, AGAP6, ARHGAP35, RIPK1, DLG2, CXCL8, MARF1, SIRT1, USP14, CASP10, ADCY2, SRPRB, RASA4, MAPK7, OCRL, ERN1, TATDN2, SEC31A,
CD44, AIP, OPHN1, MASTL, METTL21A, PSME3, ADCY8, RGS6, SERPINB1, CDKN1B, ARHGAP12, TERF2, ADCY9, SMAP1, PLCG1, NOS1, PARK7, SH3BP4, JUN, ITPR3, CASP8AP2, AQP1, CTSH, SIPA1L2, PSME1,
RGS1, LRRK2, ARHGDIB, XIAP, SERPINB2, SPINT1, FARP1, SIPA1L1, PRKCD, PTX3, RGS8, ARF4, DENND2A, PPP6R1, PLAUR, COL7A1, NGF, CSNK2A1, PLCB2, PLXNB1, PI16, INTS1, FGD5, TPM2, GAS6,
DOCK3, S100A10, AKAP6, SFRP1, MYDGF, SERPIND1, GSK3A, SERPINA6, CST4, BIRC2, RGS22, ALS2CL, CCL11, BAK1, PDCD2, ANGPTL3, GPLD1, ASPH, WFIKKN2, SERPINB6, ARHGEF19, ARHGAP32, PERP, DOCK6, CPEB2,
RASAL2, FGF2, PSD, PAX2, ELFN1, SSR1, ITK, TBC1D2B, SLN, TNNT3, PPT1, FGFR3, SPINK5, HTRA2, ARFGEF2, DOCK4, RGS14, ADAP1, YWHAE, NAIP, PLEKHG6, TSC2, VAV1, AJUBA, DDX11,
PTK2, NMUR1, CHP2, DEPDC5, ARHGEF6, TBCD, PDCD6, IFT57, TBC1D13, TMED2, TBC1D3H, TMEM64, SNX13, AGAP4, EIF2S1, ARRB1, APP, RGL2, SERPING1, ECT2, GCGR, EGLN3, RGS2, TXK, RABGAP1L,
PMAIP1, ARHGEF10L, ARHGEF38, CHN1, PRKCG, CAV2, WFDC8, PREX1, CAMSAP3, OXA1L, RGS7, APOH, AGAP1, ARHGDIG, ARHGAP8, ARHGAP42, RASGRF1, TBC1D22A, ITIH6, POPDC1, SERPINA12, EPHA3, GAPVD1, SERPINA11, PGAM5,
ECT2L, RGL3, POT1, RASGEF1C, ALS2, EIF2AK3, SMAP2, TPP1, HRAS, TSKS, PLEKHG2, OAS3, PRDX5, AGRN, APOC3, FKBP15, SPATA13, PAM16, NLRP1, NLRP2, ARHGAP11B, ATP1B3, CHM, RNF34, PPP1R2,
RPS3, PDGFRB, CARD17P, AKT1, PYCARD, PRKAR2A, PSME4, CD40, MMP9, ATP1B1, RGL4, DNAJC24, CAMK4, CARD18, NPRL3, CRY2, ATF4, RGS10, SERPINB9, PDGFRA, CDKL5, DNAJB6, APOA1, PPP1R36, ARAP2,
RGS21, CST7, GPER1, NLRP3, PLXNB3, RASGRP4, SERPINB5, ABR, ARHGAP44, ARHGEF39, GNAQ, DEPDC1B, RPS6KA1, DNAJB9, DENND4A, KALRN, RAPGEF3, FAM162A, PPM1F, CNST, MYBPC3, TNFSF15, MCF2L2, LMF1, CD109,
TSC1, RRP1B, CASP8, UMODL1, NGEF, DNAJC3, DENND2D, DENND1A, PPP1R15A, ATP1B2, SH2D3A, XBP1, ASAP3, LAMTOR5, USP47, TBC1D1, ABL1, RAB3IL1, CALR, AVPR1B, NLRP12, ARHGEF26, ACER2, HTT, TOR1AIP2,
AIFM1, EIF2B5, TBXA2R, WFDC3, TBC1D20, BIN1, PXK, VPS9D1, SERPINA3, MAPK9, SH2D4A, CST3, TNFRSF10A, EPHA4, APOA5, CCN2, ASAP2, RGS17, SERPINB3, CST2, PLSCR1, CSRNP3, ITGA1, SBF1, KIT,
SERPINA10, CRYAB, CHTOP, ADCY5, SRPRA, EPHA5, ARFGAP2, PRKD1, NR1H2, ANKRD27, ATF6, PCDH11X, TBC1D4, RASGRP2, RASA4B, RALGPS1, SERPINI1, CXXC1, F2R, ARHGEF7, FLACC1, DOCK1, FGD6, CCL24, IQSEC1,
JAK2, PCID2, NRDC, ECM1, GRK2, MUL1, SERPINB7, BAG4, RAP1GAP, BEX3, ACVR1C, SETMAR, AHSA1, R3HDML, SOS2, ITGA2, CDKN2D, TBC1D12, DOCK10, RACGAP1, PROS1, SYNGAP1, FOXL2, HERC2, RAPGEF1,
CCL5, RAP1GDS1, VCP, FGD4, DENND2B, TNFRSF10B, LPAR2, MMP14, FICD, TBC1D21, SRGAP2, AMOT, DOCK8, EVI5L, TBC1D26, PPP1R27, ARHGAP15, WFDC5, SERPINB13, PRKAR1B, ACAP1, ARFGAP1, PPP2R5B, TPM1, HSP90B1,
RAG1, MADD, EIF2B4, NTRK1, CFLAR, NEIL1, TFAP2B, PDIA6, FGD3, SPINK2, SORT1, TFPI2, S100A8, IQSEC2, PARP16, GSK3B, AVPR1A, FGFR2, SH2D3C, EPS8L2, RGS16, GFPT1, VAV2, ARAP3, HSPA5,
LTF, MON2, SRGAP1, LOC102723859, RAP1A, ITIH2, TGFB2, MAPK8, DNAJC10, PPP1R35, RGS11, ARL1, SPINK4, RFFL, FKBP1A, RIMBP2, TMBIM6, DLC1, LCK, TBC1D5, TBC1D16, TRAPPC1, MTCH1, ARHGAP26, ROBO1,
FBXO8, LXN, DNAJB11, ARFGEF3, CASP7, TSPYL2, SNCA, RANGAP1, RABGAP1, RBM26, FLT1, BCL2L13, ARHGAP21, AGAP2, AIM2, YIF1A, ABL2, MS4A2, OAZ3, RAPGEF6, ACAP2, IFNG, HERPUD1, RGL1, DCTN1,
CCL26, ITIH3, LEPR, FAS, ARHGEF10, AFDN, DOCK9, ITGB1BP1, C3, FADD, LOC101060376, ANGPTL4, HSPD1, ANXA1, GNA13, ARHGEF12, DDX3X, TIAM2, BAX, CD27, BCR, ARHGDIA, MCF2, HACD3, IGFBP1,
MAP2K5, PDIA5, NPNT, ARHGAP29, PLEKHG7, SH3RF2, ARHGAP18, STARD8, PLA2G1B, PRKACA, PINK1, GARNL3, DRD2, SERPINA7, EPHB3, CST8, DAP, RASA1, ATP6V0D1, ARHGAP20, AKIRIN2, FKBP14, FFAR1, GPX1, PML,
TBC1D10C, FGF10, WFIKKN1, MYO9A, S100A9, PLXNB2, SEMA4D, CMYA5, BID, CST11, P2RX1, CASP14, ADCY6, BNIP2, ARHGEF5, FNIP1, RASGRP3, COL28A1, RASIP1, ARHGEF2, SIAH2, TBC1D14, SH3RF1, RACK1, LMTK3,
TIMP1, SYTL2, TBC1D8, POR, PPP1R37, FNTA, RCC1, RASA2, MPHOSPH10, PIDD1, CYCS, IL6, RIN1, RENBP, EDEM1, HMSD, NR1H3, BCL2L12, PTPRN2, CAV1, BCL2L11, RCBTB2, THY1, SERPINA4, MAP3K5,
CST9L, TBC1D8B, ARL6IP5, PPP1R26, PRKCE, CASP9, RASGEF1B, BMP2, MSH3, MEF2C, VTN, ALDH1A1, TMEM225, RIPK3, EVI5, BIRC8, SLC7A14, MRTFA, SERPINC1, TRAF2, ARHGAP19, CST1, HSPE1, AXIN2, MSH2,
AGTR2

Gene set: regulation of hydrolase activity
Any process that modulates the frequency, rate or extent of hydrolase activity, the catalysis of the hydrolysis of various bonds, e.g. C-O, C-N, C-C, phosphoric anhydride bonds, etc. Hydrolase is the systematic name for any enzyme of EC class 3. (Gene Ontology, GO_0051336)
Link: http://amigo.geneontology.org/amigo/term/GO:0051336
